Organism: Mus musculus
Source: MSigDB 2026.2.Mm, GO biological process

Members (6):
- Angptl3 (angiopoietin-like 3)
- Angptl4 (angiopoietin-like 4)
- Apoa1 (apolipoprotein A-I)
- Apoa2 (apolipoprotein A-II)
- Apoc3 (apolipoprotein C-III)
- Nr1h4 (nuclear receptor subfamily 1, group H, member 4)

Gene list: GOBP_NEGATIVE_REGULATION_OF_VERY_LOW_DENSITY_LIPOPROTEIN_PARTICLE_REMODELING
negative regulation of very-low-density lipoprotein particle remodeling
Exact source: GO:0010903
